GO term: nickel cation transmembrane transport
Species: Rattus norvegicus
Database: Gene Ontology annotations
Description: The directed movement of nickel (Ni) cations across a membrane by means of some agent such as a transporter or pore.
Identifier: GO:0035444
Synonyms: nickel cation membrane transport
Parent terms: is a nickel cation transport; is a monoatomic cation transmembrane transport
Aspect: biological process
Evidence codes: IEA electronic annotation

Genes annotated directly (1):
- Slc11a2 (solute carrier family 11 member 2): involved in, IEA
